# intracellular lysine homeostasis

Organism: Candidozyma auris
Source: Gene Ontology annotations
Aspect: biological process
Evidence codes: IEA electronic annotation

A homeostatic process involved in the maintenance of a steady state level of lysine within a cell.

Genes annotated directly (1):
- B9J08_001893: acts upstream of or within, IEA

Identifier: GO:0090463
Synonyms: cellular lysine homeostasis; lysine homeostasis
Parent terms: is a intracellular amino acid homeostasis
